InterPro Predicted Protein Domain Annotations
Organism: Homo sapiens
Source: Harmonizome
Protein domains predicted for gene products based on sequence similarity to known domain signatures

MINDY3, MINDY4 (Domain of unknown function DUF4205)
MT-CO3 (Cytochrome c oxidase, subunit III, 4-helical bundle)
SND1 (Thermonuclease active site)
GPAM (Glycerol-3-phosphate acyltransferase, PlsB)
TP53INP1, TP53INP2 (Tumour protein p53-inducible nuclear protein)
RPS18 (Ribosomal protein S13)
VPS16 (Vps16, N-terminal)
TMEM161A, TMEM161B (Transmembrane protein 161A/B)
RNF31 (E3 ubiquitin-protein ligase RNF31)
SDHC (Succinate dehydrogenase, cytochrome b556 subunit)
IER3 (Radiation-inducible immediate-early gene IEX-1)
TCTN1, TCTN2, TCTN3 (Domain of unknown function DUF1619)
IGFBP3 (Insulin-like growth factor binding protein 3)
PSD, PSD2, PSD4, SPTBN1, SPTBN2, SPTBN4 (Pleckstrin homology domain, spectrin-type)
RPL23A (Ribosomal protein L23/L25, N-terminal)
AP3B1, AP3B2 (AP-3 complex subunit beta, C-terminal domain)
ING1, ING2, ING3, ING4, ING5 (ING family)
CP, F5, F8, HEPH, HEPHL1 (Multicopper oxidase, type 3)
TXLNA, TXLNB, TXLNG (Taxilin family)
VPS35L (UPF0505 family)
RCL1, RTCA (RNA 3'-terminal phosphate cyclase)
MEI4 (Meiosis-specific protein MEI4)
ASMT, ASMTL (O-methyltransferase, family 2)
KCNQ2 (Potassium channel, voltage dependent, KCNQ2)
EIF2AK4 (Histidyl tRNA synthetase-related domain)
IARS1 (Isoleucine-tRNA ligase, type 2)
TTLL12 (Tubulin--tyrosine ligase-like protein 12)
SLC2A1 (Glucose transporter, type 1 (GLUT1))
CMC1, CMC2 (Cytochrome c oxidase biogenesis protein Cmc1-like)
MRPL21 (Ribosomal protein L21-like)
